Organism: Mus musculus
Source: Gene Ontology annotations
Aspect: cellular component
Evidence codes: IBA biological aspect of ancestor; IEA electronic annotation; ISO sequence orthology; ISS sequence or structural similarity; TAS traceable author statement

Genes annotated directly (9):
- Arpc5 (actin related protein 2/3 complex, subunit 5): part of, TAS PMID:12473693; IEA; ISS; IBA; 1 more
- Actr2 (actin related protein 2): part of, ISS; IBA; IEA; ISO
- Arpc1b (actin related protein 2/3 complex, subunit 1B): part of, TAS PMID:12473693; IEA; IBA; ISO
- Arpc2 (actin related protein 2/3 complex, subunit 2): part of, TAS PMID:12473693; IEA; ISS; IBA; 1 more
- Actr3 (ARP3 actin-related protein 3): part of, ISS; IBA; IEA; ISO
- Arpc3 (actin related protein 2/3 complex, subunit 3): part of, TAS PMID:12473693; IEA; ISS; IBA; 1 more
- Arpc1a (actin related protein 2/3 complex, subunit 1A): part of, TAS PMID:12473693; IEA; ISS; IBA; 1 more
- Arpc4 (actin related protein 2/3 complex, subunit 4): part of, TAS PMID:12473693; IEA; ISS; IBA; 1 more
- Arpc5l (actin related protein 2/3 complex, subunit 5-like): part of, IEA; IBA; ISO

GO term: Arp2/3 protein complex
A stable protein complex that contains two actin-related proteins, Arp2 and Arp3, and five novel proteins (ARPC1-5), and functions in the nucleation of branched actin filaments.
Identifier: GO:0005885
Parent terms: is a protein-containing complex; part of actin cytoskeleton
